Organism: Homo sapiens
Source: MSigDB 2026.2.Hs, BioCarta pathways

Members (5):
CHRM1, GNAQ, PLCB1, HTR2C, TUB

Gene list: BIOCARTA_TUBBY_PATHWAY
G-Protein Signaling Through Tubby Proteins
